RMDN2-AS1
Homo sapiens, Enrichr library lncHUB lncRNA Co-Expression

Set type: genes whose expression correlates most with the named gene across public RNA-seq samples
Resource: https://amp.pharm.mssm.edu/lnchub/

Genes (100):
PAX9 KCNIP3 LY75 C4orf50 FAM163A CHRM4 CD2 TFDP2 SPATA25 USP20 SPATA31G1 GUCY2F CYP26B1 CCL25 SLC22A3 THEMIS CALML3 CDH24 LAT TMEM131L CCR9 CCDC171 PTCRA CCDC3 NFATC3
CD1E MEIG1 SLC46A1 CD3D HIC1 ADA POTEH ATP6AP1L BCL11B ELK4 CBFA2T3 TCF7 KIAA1210 CD1B PLTP CYP1B1 NFKB1 OR10R2 CD247 UBASH3A SH2D1A MEIS2 PASK TRAT1 RHBDL1
NBPF20 ITK FOXN1 TBATA TMIGD2 RAG2 RAB42 CD1C PAX1 POTEM CD3G CD1A BEND5 DCDC2C PNMA8B SLCO5A1 CD3E RNASEH2B SLC46A2 TMEM163 NEURL2 LCK FAM240C MTRFR CD8A
LEF1 CEP128 SIT1 ZAP70 RGPD4 LRTM2 RUFY4 SEPTIN1 CD8B2 CTSV OR10T2 PVRIG ALLC SARM1 GRAP2 CLEC1A PSMB11 PITHD1 ZBED2 FAM124A PITPNM2 SIX1 NPTX1 CD8B PRSS16
